# glyburide BOSS

Organism: Homo sapiens
Source: Enrichr library DSigDB
Set type: genes related to a drug: targets, kinase assay hits, perturbation signatures and literature links
Resource: http://tanlab.ucdenver.edu/DSigDB/DSigDBv1.0/

Genes (74):
ADCY8, ASRGL1, PPIG, CYP2C19, PPARG, SCN5A, INSR, CSF2RA, PLXNA3, RHO, ISYNA1, ABCG2, SCD, CYP2C8, ST3GAL4, GCG, PNPLA3, ABCB1, KCNJ8, HBB, DPP4, KHSRP, ROS1, WDTC1, CYGB,
HTR4, AURKB, OPTN, ATP8A2, MMP14, INS, AKR1B1, CBS, SLC17A5, HSD11B1, EDN1, LDHA, MTG1, BBS9, GCK, IKZF1, DDR2, AGT, KCNJ11, GPX1, UBL4A, CBL, VTRNA1-1, CYP3A4, ABCC9,
ABCA1, SOD1, G6PC1, CASP3, IL6, SLC25A20, PRDX2, CASP1, CYP2D6, CDT1, SLC7A1, TNF, ATP1B1, MPO, ABCC10, PLAT, NONO, HLP, CYP2C9, NFKBIL1, MAPK3, BCL2, MMP9, ABCC2
